microRNA set: substance P catabolic process (GO:0010814)
Species: Mus musculus
Database: miEAA, GO Annotations indirect mature

microRNAs (6):
mmu-miR-466k, mmu-miR-466l-5p, mmu-miR-466i-5p, mmu-miR-466d-5p, mmu-miR-24-3p, mmu-miR-339-3p
